Phenotype: abnormal spleen follicular dendritic cell network
Species: Mus musculus
Database: Mouse Genome Informatics, Mammalian Phenotype annotations of single-gene genotypes
Description: any structural anomaly of the enmeshed group of antigen presenting cells with extensive dendritic processes in the spleen B cell follicle that present antigen to B cells during an immune response
Identifier: MP:0008473
Synonyms: abnormal spleen FDC network; abnormal splenic follicular dendritic cell network
Parent terms: is a abnormal spleen B cell follicle morphology

Genes whose perturbation gives this phenotype (4):
- Ltb (lymphotoxin B): Ltb<tm1Kpf>/Ltb<tm1Kpf> PMID:9256477
- Tnf (tumor necrosis factor): Tnf<tm1Gkl>/Tnf<tm1Gkl> PMID:9287059; Tnf<tm2Jods>/Tnf<tm2Jods> PMID:11672536; Tnf<tm1Gkl>/Tnf<tm1Gkl> PMID:16751399
- Tradd (TNFRSF1A-associated via death domain): Tradd<tm1.1Mak>/Tradd<tm1.1Mak> PMID:18719121
- Nfkb2 (nuclear factor of kappa light polypeptide gene enhancer in B cells 2, p49/p100): Nfkb2<xdr>/Nfkb2<xdr> PMID:12391023; Nfkb2<Lym1>/Nfkb2<Lym1> PMID:18025196
